microRNA set: mitotic cell cycle phase transition
Species: Homo sapiens
Database: miEAA, miRPathDB GO Biological process mature

microRNAs (88):
- hsa-miR-223-3p
- hsa-miR-16-1-3p
- hsa-miR-6789-5p
- hsa-miR-26a-5p
- hsa-miR-3659
- hsa-miR-152-3p
- hsa-miR-195-5p
- hsa-miR-186-5p
- hsa-miR-34a-5p
- hsa-miR-4761-3p
- hsa-miR-21-5p
- hsa-miR-149-5p
- hsa-miR-518c-3p
- hsa-miR-3617-5p
- hsa-miR-17-5p
- hsa-miR-144-5p
- hsa-miR-200c-3p
- hsa-miR-200b-3p
- hsa-miR-25-3p
- hsa-miR-193b-3p
- hsa-miR-92b-3p
- hsa-miR-200c-5p
- hsa-miR-497-5p
- hsa-miR-124-3p
- hsa-miR-429
- hsa-miR-29b-3p
- hsa-miR-92a-3p
- hsa-miR-192-5p
- hsa-miR-550a-3p
- hsa-miR-378a-3p
- hsa-miR-185-5p
- hsa-miR-130a-3p
- hsa-miR-29a-3p
- hsa-miR-5003-5p
- hsa-miR-130b-3p
- hsa-miR-365a-3p
- hsa-miR-215-5p
- hsa-miR-1297
- hsa-miR-3616-3p
- hsa-miR-145-5p
- hsa-miR-210-3p
- hsa-miR-20a-5p
- hsa-let-7b-5p
- hsa-miR-422a
- hsa-miR-548at-5p
- hsa-miR-126-3p
- hsa-miR-206
- hsa-miR-182-5p
- hsa-miR-96-5p
- hsa-miR-125a-5p
- hsa-miR-125b-5p
- hsa-miR-18a-5p
- hsa-miR-6838-5p
- hsa-let-7a-5p
- hsa-miR-492
- hsa-miR-451a
- hsa-miR-99a-5p
- hsa-miR-449a
- hsa-miR-641
- hsa-miR-503-5p
- hsa-miR-141-3p
- hsa-miR-16-5p
- hsa-miR-34c-5p
- hsa-miR-15a-5p
- hsa-miR-29c-3p
- hsa-miR-4428
- hsa-miR-196a-5p
- hsa-miR-615-3p
- hsa-miR-424-5p
- hsa-miR-203a-5p
- hsa-miR-574-3p
- hsa-miR-22-3p
- hsa-miR-100-5p
- hsa-miR-148a-3p
- hsa-miR-138-5p
- hsa-miR-155-5p
- hsa-miR-30a-5p
- hsa-miR-212-3p
- hsa-miR-196b-5p
- hsa-miR-106a-5p
- hsa-miR-376c-3p
- hsa-miR-708-5p
- hsa-miR-200a-3p
- hsa-miR-15b-5p
- hsa-miR-98-5p
- hsa-miR-191-5p
- hsa-miR-5192
- hsa-miR-202-3p
